# autosomal dominant intellectual developmental disorder 48

Organism: Xenopus tropicalis
Source: Alliance of Genome Resources disease annotations
Evidence codes: IEA electronic annotation

An autosomal dominant intellectual developmental disorder that has material basis in heterozygous mutation in the RAC1 gene on chromosome 7p22.

Associated genes (3):
- rac1 (Rac family small GTPase 1): implicated via orthology, IEA based on RAC1 (Hsa), Rac1 (Dme)
- rac2 (Rac family small GTPase 2): implicated via orthology, IEA based on Rac1 (Dme)
- rac3 (Rac family small GTPase 3): implicated via orthology, IEA based on Rac1 (Dme)

Identifier: DOID:0080235
Synonyms: autosomal dominant mental retardation 48; INTELLECTUAL DISABILITY, AUTOSOMAL DOMINANT 48; MRD48; RAC1-RELATED CONDITION
Parent terms: is a autosomal dominant intellectual developmental disorder
